PD230032
Homo sapiens, Probes & Drugs

Targets (8):
- KDM4E (lysine demethylase 4E): biochemical pActivity 4.7
- PKM (pyruvate kinase M1/2): biochemical pActivity 4.4
- RORC (RAR related orphan receptor C): biochemical pActivity 6.5
- KMT2A (lysine methyltransferase 2A): biochemical pActivity 4.7
- MEN1 (menin 1): biochemical pActivity 4.7
- HTT (huntingtin): biochemical pActivity 4.95
- MAPT (microtubule associated protein tau): biochemical pActivity 4.8
- FTL (ferritin light chain): biochemical pActivity 5.2
